# CHLORPHENIRAMINE

Organism: Homo sapiens
Source: Probes & Drugs

Targets (29):
- ADRA1A (adrenoceptor alpha 1A): biochemical pActivity 5.15
- ADRA2B (adrenoceptor alpha 2B): biochemical pActivity 5.31
- AMPC: biochemical pActivity 5.3
- CHRM1 (cholinergic receptor muscarinic 1): biochemical pActivity 5.03
- CHRM2 (cholinergic receptor muscarinic 2): biochemical pActivity 5.26
- CHRM5 (cholinergic receptor muscarinic 5): biochemical pActivity 5.21
- CRT: cellular pActivity 4.27
- HRH1 (histamine receptor H1): antagonist; biochemical pActivity 8.15; cellular pActivity 7.22; drug target
- HRH2 (histamine receptor H2): biochemical pActivity 6.38
- HRH3 (histamine receptor H3): biochemical pActivity 4.96
- HRH4 (histamine receptor H4): biochemical pActivity 5.54
- HTR2A (5-hydroxytryptamine receptor 2A): biochemical pActivity 5.93
- HTR2B (5-hydroxytryptamine receptor 2B): biochemical pActivity 5.39
- HTR2C (5-hydroxytryptamine receptor 2C): biochemical pActivity 5.51
- KCNH2 (potassium voltage-gated channel subfamily H member 2): biochemical pActivity 4.84; cellular pActivity 4.68
- L3MBTL1 (L3MBTL histone methyl-lysine binding protein 1): biochemical pActivity 4.39
- L3MBTL3 (L3MBTL histone methyl-lysine binding protein 3): biochemical pActivity 4.38
- LMNA (lamin A/C): biochemical pActivity 5.25
- MBTD1 (mbt domain containing 1): biochemical pActivity 4.47
- NPSR1 (neuropeptide S receptor 1): biochemical pActivity 4.9
- PMP22 (peripheral myelin protein 22): biochemical pActivity 4.12
- SCN1A (sodium voltage-gated channel alpha subunit 1): biochemical pActivity 5.0
- SCN2A (sodium voltage-gated channel alpha subunit 2): biochemical pActivity 5.0
- SCN3A (sodium voltage-gated channel alpha subunit 3): biochemical pActivity 5.0
- SLC22A1 (solute carrier family 22 member 1): cellular pActivity 4.85
- SLC22A2 (solute carrier family 22 member 2): cellular pActivity 4.58
- SLC6A2 (solute carrier family 6 member 2): inhibitor; biochemical pActivity 5.11
- SLC6A3 (solute carrier family 6 member 3): inhibitor; biochemical pActivity 5.84
- SLC6A4 (solute carrier family 6 member 4): inhibitor; biochemical pActivity 5.96
